Organism: Homo sapiens
Source: Harmonizome dataset DisGeNET Gene-Disease Associations
Set type: disease
Association: gene-disease associations curated from genetic association studies
Measurement: genetic association by data aggregation from genome-wide association and other genetic association studies

Genes (26):
IL2 IL10 HLA-DRB1 RBM45 IL15 MMP1 IL1B IFNG MMP3 IL4R MMP12 MBL2 SELE CD274 SMUG1 MTR VCAM1 IL17A TNF TLR9 SLC11A1 PDCD1LG2 IL18 IL1RN MMP7
IL1A

Set: Rheumatoid Nodule
Link: https://www.disgenet.org/browser/0/1/0/C0035450
